SMAD protein complex assembly (GO:0007183)
Rattus norvegicus, miEAA, GO Annotations indirect mature

microRNAs (2):
- rno-miR-146a-5p
- rno-miR-29a-3p
